Gene list: Prognathism mandibular
Species: Homo sapiens
Database: Enrichr library Rare Diseases AutoRIF ARCHS4 Predictions
Set type: genes associated with a disease
Resource: https://amp.pharm.mssm.edu/geneshot/

Genes (200):
ABL1, ABLIM3, ACO1, ACTN1, ACTN4, ADGRA2, ADH1B, ALDH4A1, ANGPTL2, ANO6, APLP2, ARHGAP35, ARHGEF10L, ARHGEF11, ARHGEF17, ATP2A2, ATRN, BCAR1, BOK, C1R, C1S, C4A, CAVIN1, CD151, CD81,
CDC42BPB, CDC42EP1, CFH, CHMP4B, CHPF, CHPF2, CIC, CKAP4, CLIC4, CLPTM1, CNOT12, COL12A1, COL16A1, COL18A1, COL5A1, COL6A1, CTIF, CTNNA1, CTNND1, DAB2IP, DAG1, DAPK3, DDR2, DLST, DVL3,
ECE1, EFEMP2, EHD2, EMILIN1, EPAS1, EPB41L2, EPHX1, ERF, EVC, EXT1, FBLN2, FKBP10, FLII, FLNA, FN1, FNDC3B, FOSL2, FSTL1, FURIN, GAA, GALNT2, GANAB, GAS6, GPC1, GPR107,
GRINA, GSN, H6PD, HDLBP, HEG1, HTRA1, IGF2R, IL13RA1, IL6ST, INF2, ISY1-RAB43, ITGB1, ITGB5, ITPKC, JCAD, KANK2, KIF13A, KIF1C, KIRREL1, KLF9, LAMA2, LAMB1, LAMB2, LAMC1, LAMP1,
LASP1, LMNA, LRP1, LRP10, MAP3K6, MAP4, MAPKAPK2, MEGF8, MFN2, MGAT1, MGAT4B, MINK1, MMP14, MPRIP, MRC2, MXRA8, MYH9, MYL9, MYO1B, MYO1C, MYOF, NCOR2, NDST1, NECTIN2, NFE2L1,
NIBAN2, NID1, NOMO1, NOP9, NOTCH2, NUCB1, OGDH, OSMR, P4HB, PARVA, PC, PDGFRB, PFKFB3, PLEKHM2, PLOD1, PLXNB2, POFUT2, POR, PRKACA, PTK7, PTPN23, PTPRM, PVR, PXDC1, RAB11FIP5,
RPS6KA2, RRBP1, RXRA, SAMD4A, SASH1, SCAF1, SDF4, SEC61A1, SELENON, SERPING1, SERPINH1, SH3PXD2A, SH3PXD2B, SHC1, SKI, SLC12A4, SLC20A2, SLC39A14, SLC39A7, SMTN, SNX33, SNX9, SORBS3, SPSB1, SPTBN1,
STEAP3, SUPT6H, TAOK2, TBC1D2B, TBC1D9B, TFE3, TGFBR2, TIMP2, TJP2, TLN1, TMBIM1, TMEM184B, TMEM63B, TNS1, TNS2, TNS3, TPM4, TRIP10, TSPAN9, UPF1, ZBTB47, ZC3H7B, ZCCHC24, ZDHHC5, ZSWIM8
